Relations of Saccharomyces cerevisiae GGA1 in curated interaction databases, through Pathway Commons

GGA1 interacts with ARF1 (BioGRID) [PMID 11124697, 20601958]; ARF2 (BioGRID) [PMID 11124697, 12221117]; CCR4 (BioGRID) [PMID 29158339]; CHC1 (BioGRID) [PMID 11408593, 11689690]; MON2 (BioGRID) [PMID 18418388]; SSA1 (IntAct) [PMID 16429126]; SSA2 (IntAct) [PMID 16429126]; UBA1 (IntAct) [PMID 20150893].